Organism: Homo sapiens
Source: Harmonizome dataset Allen Brain Atlas Adult Human Brain Tissue Gene Expression Profiles
Set type: tissue
Association: gene-tissue associations by differential expression of gene across tissues
Measurement: gene expression by microarray

High expression (533):
GLP2R AMZ2P1 DNAJC30 PSMG3-AS1 NADK MTCH1 DAGLB TFPT NSFL1C CMTM1 FGF22 NOL9 FAM47E C19orf47 NABP2 CDIP1 UBE2M GOLGA6L1 FN3KRP BCS1L ATP6AP1 AMPD2 OAZ2 MED16 SGSM3
TMEM59L ADCY6 EXD3 FARSA LSM4 GET4 ASH2L NOMO1 EIF4G1 NELFB TMEM203 STK25 MANBAL AP2M1 SMIM24 POLR2E SFTPD TUBG2 MAPK8IP2 TVP23A BTBD2 BRK1 OR7C2 COG8 MRPL10
PRELID1P1 PRKAG1 DCTD STOML1 SNAP47 KIF1A TERF2 TMEM121 PPP1R12C CD2BP2 LOC148413 TMEM130 UBXN6 TWIST2 SNCA SGSM2 RNF167 COA3 DPAGT1 HEMK1 FXYD6 RMND5B EIF1AD EARS2 FADS3
EXOC7 GNL1 ATAD3A CUL9 NEDD8 ZNF497 GABARAPL1 LOC388955 FOXRED2 PIGQ SLBP DMAP1 GPI OTUB1 ATP6V1B1 TMEM205 PIN1 BAP1 CFAP410 CD177 TECPR1 CDKN2D NUBPL XIST PMPCA
RRP1 TBC1D25 ANKRD16 CTSD MRM3 COMMD9 UROD ADCK1 OCA2 TTI1 TRAP1 CAPNS1 PNMA6A SKIC2 RUNDC3A SARS1 FLAD1 PMVK SLC25A26 FAM168B CZIB WNT10B KLHDC9 CLPTM1 CLUL1
MAPKAPK5-AS1 NMNAT3 RTN1 LOC441268 PMM1 ARFIP2 SURF1 FAHD2B ACOT4 ZMYND19 CES4A GBA1LP SLC25A11 CDK10 GPKOW TRUB2 UBE2MP1 PRPS1 PSMC3 THAP4 GRK6 UBE2Z PDXP SRP68 OAZ1
ARMC10 CTU2 DHRS11 IGSF8 COPRS DVL1 TSR2 RAD23A AMPH RIC8A RAPGEF1 MPV17 MRPS2 LOC100288570 RUBCN LCMT1 JAG2 PAAF1 NUDT4 DNAJB2 ABCF2 IL37 EIF3C MRPS18A MEA1
PPP5C C22orf39 DDRGK1 TARS2 RS1 HSD11B1L MAEL STUB1 RPL7L1 FOXRED1 FAM32A SHC2 IMP4 ARMC10P1 MDH2 WDR54 GPR137 EIF3J-DT EBNA1BP2 ATG9A CDK5RAP1 GET3 MPND EIPR1 METTL6
DCTPP1 ST6GALNAC6 AZIN2 TNFRSF14 DALRD3 HAGH DNAL4 WDR13 NUDC STARD3 LGMN SGTA CFAP20 PIP4P1 CHID1 MICOS10 NEURL4 TAGLN3 NDUFV1 P2RX6P MRPS7 CHMP4A CSTPP1 SNAPC5 PNMA5
SPAG7 CNPY3 PEF1 USE1 MAPK12 SERP2 RUVBL2 ATG101 POC1A MYOM2 KATNB1 ARHGDIG ZNF436-AS1 EFNA3 BTBD6 TSR3 CYTH2 ATG4B TUBAP2 ATP6V1F ACTG1 TRAPPC2L EOLA1 FRMPD2 ERI3
ABCA3 TBCD CRSP8P RAC1 PNMA8B MRPL24 LOC283788 AHRR NCBP2AS2 ATP5MC1P5 BRF2 PI4KAP2 TMEM54 TPI1P2 HRAS ARL10 AP1B1 LRRC28 AP2S1 WDR46 MORN4 OTUD3 MOAP1 SLC39A4 RASD1
MRTO4 SMPD4 PRPF19 CCM2 ZNF622 TEDC1 EPHB4 USP20 FAM89B HEXA GNG3 PHB1 PRKD2 PTPRN MLF2 THOP1 GOLGB1 TMEM9 LOC729859 TRMT1 PI4KA GBA1 TOMM20 BCKDK CCDC124
CCKBR SUPT5H PRMT5 PET100 AACS OR52K2 GDAP1L1 EXOSC5 SPATA2 BIN3 CASQ1 ENSA SNX17 BAD CORO1A LTAP1 TUFM PSMB7 NDUFB2 CHST10 SLC66A2 CMTM4 HEXA-AS1 MPRIP LAMB3
DBNL MCRIP1 RTL10 SLC33A2 HOOK2 NARF ASB1 BABAM1 DUSP28 GPAA1 BCAS3 PIN1P1 DUSP26 LMAN2 NDUFS2 IAH1 COPS4 NAA10 TOMM5 ZDHHC4 SNRNP25 DNPH1 PSCA PPP2R3C AP1M1
POLR2K NMNAT2 ZNHIT3 VKORC1L1 KLHDC3 DDB1 LOC440895 AKR1A1 CCDC32 FDXACB1 ZNF512B LRRC73 NCKIPSD POTEM EI24 SPG7 AP3B2 CNRIP1 OSR1 UBA1 RPA2 MOK RPL31P11 HAUS7 LOC644189
COX4I1 OVOL2 FBXW9 DSN1 GFUS VPS25 UBAP2 IFT122 ASB2 DCTN5 VPS28 MEGF8 SH3GLB2 SURF6 PSMB6 B3GNT1 AP3D1 GSS SRR ENO1 APEH LOC100126784 SELENOW ATP6V0D1 ADCK2
DDOST ENDOV BEX2 PSAP MAP7D1 CHST1 BYSL RNF41 HDDC3 RUSC2 TPK1 SEMA4F VPS16 ANXA8 ELAC2 CRIP2 KRT1 IMP3 FJX1 TIPE1 UBE2QL1 DNPEP MZT2B MLST8 DOHH
MRPS23 NUDT2 NIPSNAP1 NIT1 ZBTB17 MED8 CLTA DENR CA11 RETREG2 CUEDC2 TMEM186 ZFYVE21 STMN1 TMEM8B RASAL1 SLC35B1 MRTFA PIH1D1 STIM1 PSMG3 CYREN ABHD8 PWP2 DYNC1I1
MRFAP1 FSCN1 CRELD1 PINK1 ATP5MC1 PRRG3 UFC1 DCAF11 MAP1LC3A PGS1 ANAPC2 CALHM2 ARL6IP4 SMUG1 PPFIA3 SPDEF MAGEH1 XRCC6 ANPEP GPS1 BLTP2 KLHDC4 ARL4D GNB1L GNB2
KCNMB4 GPNMB FAM86DP RAB4B MAPK3 GTF3C1 GALNT11 VPS29 EHBP1L1 VTI1B ATG13 SIDT2 ANAPC11 ATP6V0C TUBA1A NALCN KCTD15 PNCK SOHLH2 MTX1 PPP1R14C TAF6 PUS1 PDXK LETMD1
TRAPPC6A SEC16A EIF3K RUSF1 JMJD4 SLC35E2B DCTN3 FOXK1 TRABD2A PLEKHB2 RNF32-DT CMAHP PUF60 ZER1 CSPG4P2Y COPS8 GMPPA LINC01140 LOC407835 PLD3 LOC284441 METTL21C MED27 MPO ARRDC1
SNU13 EHMT2 ANAPC15 PRDM11 BUD31 PTGES2 RANGAP1 TSTD1

Low expression (914):
SOX18, DDX3Y, ZNF718, TXLNGY, MCM3, GALR3, CISH, KRTAP10-10, USP9Y, UTY, DKKL1, EIF1AY, KDM5D, TNFRSF12A, TNFAIP8, C2CD4B, ZNF69, FGF23, IGHG2, CACNG5, GOLGA8EP, SOX30, LINC02249, BMF, LYPD2,
NLGN4Y, TCF23, MAFA, H2AX, LOC400590, TMEM72, TBX5, ASB16, SEMG2, CUL5, GZMB, FPGT, C16orf78, EPHX3, CIRBP-AS1, HDGF, IL17RE, UTF1, PRRG2, LPAR4, EFNA2, FABP4, TPT1, KLHL33, HSPB2,
MYL11, DEFB130A, ACTBL2, GH1, NOP14-AS1, CCDC163, DNAI2, TMED10, QRFP, RSPH6A, BTN2A3P, SPRY3, CTBP1-DT, LMNTD2, CT45A6, NFE2L2, NTF4, IPMK, TTTY15, ANKRD65, EN2, COL4A3, MAGEB1, RBM22, CA12,
SLC27A1, VAX2, CFAP65, ZNF610, ZNF570, RARA, LINC00304, AVP, FGF3, GALP, CASKIN2, CEACAM22P, SECTM1, SPATA25, SPATA31G1, OR3A3, NACC2, TEKTL1, TPSG1, HAS3, KRT6C, GAL3ST2, CGB1, LOC100286895, KRTAP12-4,
MROH6, TMPRSS7, PITX2, RFX2, DOK3, ALAS2, XPNPEP2, KRT3, CD3E, FXYD3, DLX4, BMP10, LOC400553, SH3BP2, DDX59, KRT17P5, UCP3, ZNF157, STMP1, G0S2, PHF12, UVSSA, PROP1, SLC67A2, LOC100128416,
AMN, CASZ1, SCNN1B, MMP11, HIPK3, LONRF3, WDR70, GNRH2, ZNF225, IYD, KIF4A, MIR205HG, POFUT1, TTTY14, CNFN, NOBOX, IRX5, CELF5, TMEM201, ZP2, CASP8, PHOSPHO1, LARP7, NFIL3, CCT8L2,
AQP5, ZNF112, TMEM278, SBSPON, PLA2G4F, UBOX5, BAGE3, HOXA3, ARFIP1, NME3, RNF19B, APOL5, NAT1, ZNF788P, NPAS4, CBY3, ADAM33, TM6SF2, FBRSL1, RNF20, H2AC1, OVOL3, NTN1, YDJC, PRY2,
WASHC2A, SCYL2, SLC67A1-AS, NFATC1, CD3D, CALML5, FBXO30, LINC01548, SAR1B, TLNRD1, KRTAP19-8, SLC5A10, HSFY1, RECQL, ZNF687, FEV, KIRREL1, C5orf58, RPS4Y2, OCLN, TFF1, ABCB7, LOC440173, ZNF138, OR3A1,
SELE, LOC439933, ZNF311, LARS1, RASSF8, ATXN3L, MAGEA2, PGR, GZMM, RBMY1A1, NCR1, OR1F2P, AQP2, H2AB1, ITGA5, ELK3, SLC16A1, FAM222B, BHLHA15, FLYWCH2, H1-2, LOC392264, LOC90246, CCL21, LINC01120,
LINGO4, ZBTB12, ABCD3, DPRX, COMP, OR5V1, NEXN, ZFAND6, EVX1, GOLPH3, LAMA4, IL1R1, ZNF665, ESR1, CD209, CDH16, LOC554207, USP44, BARX1, GKN1, WT1-AS, HMX2, SLAMF9, PLEKHN1, CTSLP6,
UCN2, SLC16A3, TREX1, FERD3L, WDTC1, CSHL1, CCDC71, EIF5B, ZC3H10, NEU2, DLL4, ABCE1, LOC441228, SPANXN5, GUCA2A, KRT38, ZBTB26, VSX1, PLCD1, NXF3, SLC39A7, OSTCP1, GPR156, ADAMTSL4, CILP,
AMIGO3, PRSS8, SCGB1C1, ZFPM1, PYY2, CCDC121, S100A14, USP27X-DT, CLIC6, PPY2P, OR52E8, KRTAP12-1, IGSF9, ZNF33A, ZNF846, MYO15B, LOC389842, TMEM277P, PRICKLE3, PATL2, KLF2, SLMAP, ZNF732, BEND7, DUSP15,
CREB3L2, SLC12A1, XYLT2, TRAPPC14, POLR1G, NPCDR1, NTMT2, SLC1A5, KRTAP1-3, KCTD14, LRIT2, FLJ33534, THBS1, CCDC97, ZNF195, SNX20, KDM5A, SOFU1, LCA5L, RWDD1, WWOX, NEBL, LINC01191, H3C2, DNAH17,
HBD, WDR38, ADGRD2, INTS14, ACR, LOC100287852, RAB2B, CREBRF, CYP3A4, DDX19A, ZNF224, PCSK9, PSORS1C2, CT45A1, ARID1B, BCORP1, MFSD2B, ZNF30, PRSS50, SIGLEC7, FAM90A27P, ZDHHC8, AQR, ZBED1, MAGEA10,
COL27A1, TFDP3, ITGAV, ZNF625, ASIC3, SP100, CCR7, ZNF467, CKM, ZNF354C, NFKBIZ, CRB3, FUT2, KRTAP4-1, OXT, SCGB3A2, KCNK7, C1orf210, EOMES, RAMP2, H1-7, PRR35, RAB8A, ST8SIA2, MYOZ1,
ZNF558, YIPF4, CLDN19, CYP2W1, ZNF805, SPRR2E, HMGB1P16, GIP, ZNF606, FAM13B, TMPRSS3, FREY1, GSTM2P1, C21orf58, AIMP1, SUN5, MGARP, TYW1B, FAM30A, DNM1P46, NBPF22P, H3C12, FAM120C, CDSN, NUTM2F,
ANKRD33, CEBPZ, USP38, HSDL2-AS1, IFT52, ZNF114, GLB1, NAA25, JAK1, HOXB-AS3, MYBL2, TOPORS, F2RL1, APOA4, CDR1, WDR75, BPIFB2, TEX44, MYBPH, TLK2, RAB18, ICAM4, SNORD14E, SLC18B1, EVC,
FAM222A-AS1, LOC100128843, ZNF137P, FKBP7, PCDHGA3, SLC22A31, DENND6A, USP8, SBK2, TCF12, LINC02913, OGDH, PRSS21, HCG9, SYT2, DDX52, GAS8-AS1, CCN4, NOP58, BEST4, HPDL, SLC46A1, CEP350, LINC00687, SLC13A2,
ODAM, GPR37L1, CBLC, ZNF423, DKFZP434A062, LOC393078, H3C7, UNCX, CCL16, RFX7, LOC643387, BCL10, SNX29, ZNF624, KBTBD13, LINC01278, E2F2, ZNF592, SERF2, NKX2-8, C4orf33, SP7, DHFR2, OTP, FRAT2,
NKX2-3, TMEM239, MCM3AP-AS1, NCBP1, NUCKS1, LCE3E, SMARCE1, SEBOX, LRRC49, INSL4, ZNF763, TBX6, VPREB3, LCE2D, PLIN4, UFSP1, CIMAP1A, VCY, OR52N4, ZNF300P1, VPREB1, ZDHHC19, KAT2B, ZNF841, ENHO,
PERP, MAGEA12, NKX2-5, LIME1, CCL18, OR4F3, FAM89A, DACT2, RNF212, CAAP1, ACAP2, CXCR2P1, HSBP1L1, HNF1A-AS1, P3H1, PCK1, PERM1, C20orf181, IRF2, CXCR3, KRTAP23-1, MTG1, RAX, CT45A3, ULBP1,
GATA1, SLC16A9, PYGM, STAM2, PAGE1, NKD1, SPINK7, SRP54, MKI67, RAI14, SGCB, CFAP47, SP6, LOC340085, EVA1B, DNTTIP2, TSEN54, SPEM2, TBX10, AVPR2, TSGA10IP, VSIG10L, GLMP, STK26, EN1,
ZNF579, RFPL4A, FGF21, CDKAL1, HMX3, ARHGAP11B, GUCY2GP, TSLIG2, NEU3, KRTAP9-8, EPB41L4A-AS2, PSMD5, GPHA2, GJA10, AGT, LIMS1, FUCA2, RP1L1, CAPN2, NRTN, COX4I2, TRIM61, GLIS2, PANX3, COPB2,
ZNF93, TSSK3, ZNF107, UMOD, LMX1B, XCR1, WWP1, FAM110D, IRX4, CEACAM21, USP30-AS1, ZNF253, C11orf21, KRTAP20-2, LILRA6, ZNF812P, NOL6, QSER1, GPX5, IDH1, SOS2, CXCL11, NAALADL2, SH3PXD2B, TRIOBP,
HPX-2, GSTM1, ATXN7L2, HMX1, ZNF813, MAFG-AS1, PRDM10-DT, FCER2, KRTAP10-12, LOC645752, PIGC, HMHB1, POLR2J2, TTLL9, HCAR2, FRMD1, PMS2P5, KLF4, ZNF35, AGXT, ARTN, PABPN1L, RIPK1, GPR157, LINC00608,
FOXE1, HMGXB3, PRRX2, SLC51B, COL6A3, FLJ36848, WDR93, AURKB, ELOVL5, ATXN1L, TMPRSS12, NONO, PSMA3, TMX1, CALCB, GBP1, TDRD3, DARS1, IAPP, GBP6, LPO, LPIN3, GATA3, KRTAP2-4, UGT2A1,
LMX1A, GPR12, ZNF268, PCDHGA7, RAB30, SIM2, ERAS, KISS1R, ZNF571, LMOD2, TEX56P, ZNF146, IL18BP, ST13P2, ADAM6, PRSS47P, SEPTIN12, CHST14, MAGEB16, PYROXD1, TNXB, FAM9B, LMAN1L, KRTAP5-9, FBXL19,
TSPAN10, SUPT20H, ZNF28, PRF1, OR2T5, ABTB2, H3C6, ACP3, KRT81, MTCP1, ZNF703, C6orf132, NIPBL, BCDIN3D, SCGB2A2, C19orf25, ADA2, RNLS, EFNA4, R3HDML, ERN2, PIK3CA, RGS9BP, KCNG4, PLAUR,
MGC34800, EIF4BP3, ZNF600, SCRN1, ACSF2, PRICKLE4, ITPRIP, GTF2I, INTS9, MYOD1, ZNF341, SIX5, CLASP1, SYNPO2L, PRB4, GIPR, ZNF580, CCDC185, LHX1, TSPAN11, OR4P4, NUTM2E, CCNJL, KRT39, CARD8,
PPP1R3D, HIBCH, RFX1, UHRF1, AUTS2, C6orf47, KRTAP3-2, INHBC, PDCD1, AGBL2, ZNF404, RFX5, SACK1E, ZNF792, SORBS3, H2AC17, KLK9, MPC2, PNP, LYAR, CHST4, ANKRD53, TMEM213, H6PD, ZNF479,
TBC1D27P, SSPN, HEATR1, SLC8B1, XRCC6P5, ZNF252P, CCL15, VESTAR, ZBTB7C-AS2, TRDMT1, HOXA4, DHX15, EGF, C19orf44, LMCD1, PTGES2-DT, ATP1B4, SLC10A1, OR2G6, OR2A5, TARM1, CTAGE6, CABP7, FUBP3, C2CD4A,
OR4D6, LIMD1, GJA8, CPA5, OR52W1, WASHC2C, NBPF3, BTN3A1, NUP37, TBATA, ASB16-AS1, ZNF155, IVL, FAM133B, CALM2, RHBG, FUT3, ZFP41, USP29, MINDY3, KLHDC7A, ARID3C, CFAP161, SPATA32, ZBTB20,
POMC, SPDYC, OR1S1, C16orf90, ITIH2, ORMDL1, PDE5A, PIK3R5, MAB21L1, ADAM10, INS, ELOVL2, LFNG, SCGB1A1, TTC36, RBM6, SPRR1A, KRTAP19-5, RPS4Y1, PTPRCAP, CTBP2P5, TCF7L1, MCL1, TANC1, LOC284072,
ZNF468, VMAC, ZNF141, PLA2G5, BNIP2, AQP10, TFAP2A, SLC13A4, TIGD4, TLX1, PPP2R1B, AANAT, PPP1R3B, BMP5, H2AC20, DST, BCL2L11, ZNF510, CLDN3, CCDC125, FBLN1, SLC26A5, POM121C, CHRNA4, RAPSN,
NHERF1, RCOR3, TAS1R1, SLC39A8, LOC390760, PNPLA1, KCNE5, HOXA2, CTAGE10P, ADAM29, GIGYF2, HOGA1, NUAK2, CTF1, CLEC4M, ALPG, AKT1S1, PRKD3, CNGA1, DCHS1, PFN1P2, TTC14, LMO7DN, GPSM3, OR1I1,
CDCA3, TAS2R50, S1PR1, TAF3, CCDC78, MYL2, TEX13B, BIRC2, KRTAP10-8, ARSD, KMT2A, PRLHR, LCE1D, HMGB3P30, PRM3, CST6, IL36A, BUD13, ATP5PB, LRRFIP2, HBB, UCN3, DCUN1D1, SLC17A3, ADM,
ZNF678, GPBAR1, CABP5, ZNF271P, SYNGR4, OR10H2, LOC284648, S100A2, CASP16P, PLRG1, TIPARP, MASP1, H3C4, DCANP1

Gene list: superior rostral gyrus, left
